embryonic cleavage
Caenorhabditis elegans, Gene Ontology annotations

The first few specialized divisions of an activated animal egg.

Identifier: GO:0040016
Parent terms: is a cell division; part of embryo development
Aspect: biological process
Evidence codes: IMP mutant phenotype

Genes annotated directly (1):
- tofu-6 (Embryonic developmental protein tofu-6): involved in, IMP PMID:17171368
